sin3
Homo sapiens, Harmonizome dataset GeneRIF Biological Term Annotations

Set type: biological term
Association: gene-biological term associations from literature-supported statements describing functions of genes
Measurement: association by literature curation

Genes (9):
HBP1, MECP2, MXD1, MYC, SETD7, SIN3A, SIN3B, SINHCAF, SUDS3
